Endometrial Hyperplasia
Homo sapiens, Comparative Toxicogenomics Database

Identifier: MESH:D004714

Marker or mechanism genes (5):
- CDKN1C (cyclin dependent kinase inhibitor 1C): PMID 22064387
- CELSR2 (cadherin EGF LAG seven-pass G-type receptor 2): PMID 22248470
- CSRP1 (cysteine and glycine rich protein 1): PMID 22248470
- DDX1 (DEAD-box helicase 1): PMID 22248470
- PTEN (phosphatase and tensin homolog): PMID 16402032
